Relations of Homo sapiens MSN in MSigDB transcription factor motif sets, through Pathway Commons

MSN has its expression controlled by ETS2; GATA3; KLF12; MAZ; MYB; PAX4; RELA.